GO term: histone H3K14ac reader activity
Species: Macaca mulatta
Database: Gene Ontology annotations
Description: A histone reader that recognizes a histone H3 acetylated at lysine 14.
Identifier: GO:0140015
Parent terms: is a histone H3 reader activity
Aspect: molecular function
Evidence codes: IEA electronic annotation

Genes annotated directly (3):
- BRD2 (bromodomain containing 2): enables, IEA
- BRD7 (bromodomain containing 7): enables, IEA
- ZMYND8 (zinc finger MYND-type containing 8): enables, IEA
